# trans-synaptic signaling by trans-synaptic complex

Organism: Gallus gallus
Source: Gene Ontology annotations
Aspect: biological process
Evidence codes: IEA electronic annotation

Cell-cell signaling between presynapse and postsynapse mediated by a trans-synaptic protein complex.

Genes annotated directly (2):
- IL1RAP (interleukin 1 receptor accessory protein): involved in, IEA
- PTPRD (protein tyrosine phosphatase, receptor type D): involved in, IEA

Further genes annotated to more specific terms (3):
- CADM1 (cell adhesion molecule 1)
- CBLN1 (cerebellin 1 precursor)
- CBLN2 (cerebellin 2 precursor)

Identifier: GO:0099545
Parent terms: is a trans-synaptic signaling
Child terms with annotated genes: retrograde trans-synaptic signaling by trans-synaptic protein complex (1); trans-synaptic signaling by trans-synaptic complex, modulating synaptic transmission (2)
